Transcription factor: GATA3 (GATA binding protein 3)
Organism: Homo sapiens
Source: TFLink, small-scale evidence

Targets (92):
- ABCC2 (ATP binding cassette subfamily C member 2): chromatin immunoprecipitation assay, inferred by curator [GTRD, HTRI, PAZAR, ReMap]; PMID 29126285, 19559773, 18971253, 27924024, 22900683
- ACTR6 (actin related protein 6): chromatin immunoprecipitation assay, inferred by curator [GTRD, IntAct_via_DoRothEA]; PMID 26028330, 27924024, 24234451
- ALDH1A2 (aldehyde dehydrogenase 1 family member A2): chromatin immunoprecipitation assay, inferred by curator [GTRD, ReMap, TRRUST]; PMID 29087512, 9819382, 29126285, 27924024
- APBA1 (amyloid beta precursor protein binding family A member 1): chromatin immunoprecipitation assay, inferred by curator [GTRD, HTRI, PAZAR, ReMap]; PMID 29126285, 19559773, 18971253, 27924024, 22900683
- ARNT2 (aryl hydrocarbon receptor nuclear translocator 2): chromatin immunoprecipitation assay, inferred by curator [GTRD, HTRI, PAZAR, ReMap]; PMID 29126285, 19559773, 18971253, 27924024, 22900683
- ATP2B1 (ATPase plasma membrane Ca2+ transporting 1): chromatin immunoprecipitation assay, inferred by curator [GTRD, HTRI, PAZAR, ReMap]; PMID 29126285, 21878914, 19559773, 18971253, 27924024, 22900683
- ATXN10 (ataxin 10): chromatin immunoprecipitation assay, inferred by curator [GTRD, HTRI, PAZAR, ReMap]; PMID 29126285, 19559773, 18971253, 27924024, 22900683
- AURKAIP1 (aurora kinase A interacting protein 1): chromatin immunoprecipitation assay, inferred by curator [GTRD, IntAct_via_DoRothEA, ReMap]; PMID 26028330, 29126285, 27924024, 24234451
- BCAS3 (BCAS3 microtubule associated cell migration factor): chromatin immunoprecipitation assay, inferred by curator [GTRD, IntAct_via_DoRothEA, PAZAR, ReMap]; PMID 29126285, 24234451, 26028330, 18971253, 27924024
- BLCAP (BLCAP apoptosis inducing factor): chromatin immunoprecipitation assay, inferred by curator [GTRD, HTRI, PAZAR, ReMap]; PMID 29126285, 19559773, 18971253, 27924024, 22900683
- BPIFB1 (BPI fold containing family B member 1): chromatin immunoprecipitation assay, inferred by curator [GTRD, HTRI, PAZAR, ReMap]; PMID 29126285, 19559773, 18971253, 27924024, 22900683
- CD40LG (CD40 ligand): chromatin immunoprecipitation assay, electrophoretic mobility shift assay, inferred by curator [HTRI, ReMap, TRRUST]; PMID 29087512, 18719603, 29126285, 22900683
- CD8A (CD8 subunit alpha): chromatin immunoprecipitation assay, electrophoretic mobility shift assay, inferred by curator [GTRD, HTRI, ReMap, TRRUST]; PMID 29126285, 27924024, 11937547, 8413295, 29087512, 22900683
- CD8B (CD8 subunit beta): electrophoretic mobility shift assay, inferred by curator [HTRI, TRRUST]; PMID 29087512, 22900683, 11937547
- CDH1 (cadherin 1): chromatin immunoprecipitation assay, inferred by curator [GTRD, HTRI, PAZAR, ReMap, TRRUST]; PMID 29126285, 21878914, 18971253, 27924024, 20189993, 29087512 and 1 more
- CDH15 (cadherin 15): chromatin immunoprecipitation assay, inferred by curator [GTRD, TRRUST]; PMID 22120723, 29087512, 27924024
- CDH2 (cadherin 2): chromatin immunoprecipitation assay, inferred by curator [GTRD, IntAct_via_DoRothEA, ReMap]; PMID 26028330, 29126285, 27924024, 24234451
- CDH3 (cadherin 3): chromatin immunoprecipitation assay, inferred by curator [GTRD, HTRI, TRRUST]; PMID 21878914, 27924024, 22120723, 29087512, 22900683
- CDKN2A (cyclin dependent kinase inhibitor 2A): chromatin immunoprecipitation assay, inferred by curator [HTRI, ReMap]; PMID 19340300, 29126285, 22900683
- CDX2 (caudal type homeobox 2): inferred by curator [PAZAR, TRRUST]; PMID 19700764, 29087512, 18971253
- CHST4 (carbohydrate sulfotransferase 4): chromatin immunoprecipitation assay, inferred by curator [GTRD, ReMap, TRRUST]; PMID 22446378, 29087512, 29126285, 27924024
- CXCL1 (C-X-C motif chemokine ligand 1): inferred by curator [TRRUST]; PMID 22120723, 29087512
- EDN1 (endothelin 1): chromatin immunoprecipitation assay, inferred by curator [GTRD, HTRI, PAZAR, ReMap]; PMID 29126285, 21878914, 19559773, 18971253, 27924024, 22900683
- EGFR (epidermal growth factor receptor): chromatin immunoprecipitation assay, inferred by curator [GTRD, HTRI, PAZAR, ReMap]; PMID 29126285, 19559773, 18971253, 27924024, 22900683
- EPHA7 (EPH receptor A7): chromatin immunoprecipitation assay, inferred by curator [GTRD, HTRI, PAZAR]; PMID 27924024, 18971253, 22900683, 19559773
- EPO (erythropoietin): electrophoretic mobility shift assay, inferred by curator [HTRI, TRRUST]; PMID 8677751, 29087512, 22900683
- EPOR (erythropoietin receptor): chromatin immunoprecipitation assay, inferred by curator [GTRD, PAZAR, ReMap, TRRUST]; PMID 29126285, 23577103, 18971253, 27924024, 29087512
- EPX (eosinophil peroxidase): inferred by curator [TRRUST]; PMID 8677751, 29087512
- ERG (ETS transcription factor ERG): inferred by curator [PAZAR, TRRUST]; PMID 29087512, 18971253, 21536859
- ERVW-1 (endogenous retrovirus group W member 1, envelope): inferred by curator [TRRUST]; PMID 15888734, 29087512
- ESR1 (estrogen receptor 1): chromatin immunoprecipitation assay, inferred by curator [GTRD, PAZAR, ReMap, TRRUST]; PMID 29126285, 17616709, 18971253, 27924024, 29087512
- FBXO11 (F-box protein 11): chromatin immunoprecipitation assay, inferred by curator [GTRD, HTRI, PAZAR, ReMap]; PMID 29126285, 19559773, 18971253, 27924024, 22900683
- FN1 (fibronectin 1): chromatin immunoprecipitation assay, inferred by curator [GTRD, IntAct_via_DoRothEA, PAZAR, ReMap]; PMID 29126285, 24234451, 26028330, 18971253, 27924024
- FNDC3B (fibronectin type III domain containing 3B): chromatin immunoprecipitation assay, inferred by curator [GTRD, HTRI, PAZAR, ReMap]; PMID 29126285, 19559773, 18971253, 27924024, 22900683
- FOXC1 (forkhead box C1): chromatin immunoprecipitation assay, inferred by curator [HTRI, IntAct_via_DoRothEA, PAZAR, ReMap, TRRUST]; PMID 29126285, 24234451, 21878914, 25303530, 18971253, 22120723 and 2 more
- FOXC2 (forkhead box C2): inferred by curator [TRRUST]; PMID 22120723, 29087512
- FUT7 (fucosyltransferase 7): inferred by curator [TRRUST]; PMID 29087512, 17075044
- FZR1 (fizzy and cell division cycle 20 related 1): chromatin immunoprecipitation assay, inferred by curator [GTRD, ReMap, TRRUST]; PMID 29087512, 29126285, 27924024, 20189993
- GALNT10 (polypeptide N-acetylgalactosaminyltransferase 10): chromatin immunoprecipitation assay, inferred by curator [GTRD, HTRI, PAZAR, ReMap]; PMID 29126285, 19559773, 18971253, 27924024, 22900683
- GATA3 (GATA binding protein 3): chromatin immunoprecipitation assay, inferred by curator [GTRD, HTRI, ReMap, TRRUST]; PMID 29126285, 21878914, 19559773, 20484083, 27924024, 29087512 and 1 more
- GCNT4 (glucosaminyl (N-acetyl) transferase 4): chromatin immunoprecipitation assay, inferred by curator [HTRI, PAZAR]; PMID 18971253, 22900683, 19559773
- GREB1 (growth regulating estrogen receptor binding 1): chromatin immunoprecipitation assay, inferred by curator [GTRD, HTRI, IntAct_via_DoRothEA, PAZAR, ReMap]; PMID 29126285, 24234451, 21878914, 25303530, 18971253, 27924024 and 1 more
- GRM7 (glutamate metabotropic receptor 7): chromatin immunoprecipitation assay, inferred by curator [GTRD, HTRI, PAZAR]; PMID 27924024, 18971253, 22900683, 19559773
- HSD17B1 (hydroxysteroid 17-beta dehydrogenase 1): chromatin immunoprecipitation assay, inferred by curator [GTRD, ReMap, TRRUST]; PMID 9231796, 29087512, 29126285, 27924024
- IFNG (interferon gamma): chromatin immunoprecipitation assay, electrophoretic mobility shift assay, inferred by curator [GTRD, HTRI, PAZAR, TRRUST]; PMID 21507199, 8228802, 18971253, 27924024, 29087512, 22900683
- IL10 (interleukin 10): chromatin immunoprecipitation assay, inferred by curator [GTRD, TRRUST]; PMID 21507199, 29087512, 27924024
- IL12RB2 (interleukin 12 receptor subunit beta 2): chromatin immunoprecipitation assay, inferred by curator [GTRD, KEGG_via_DoRothEA, PAZAR, ReMap, TRRUST]; PMID 29126285, 27899662, 18971253, 27924024, 29087512, 21632975
- IL4 (interleukin 4): chromatin immunoprecipitation assay, inferred by curator [GTRD, KEGG_via_DoRothEA, TRRUST]; PMID 16498264, 27899662, 27924024, 12876556, 29087512, 22226971
- IL5 (interleukin 5): chromatin immunoprecipitation assay, inferred by curator [GTRD, KEGG_via_DoRothEA, ORegAnno, PAZAR, ReMap, TRRUST]; PMID 16498264, 29126285, 20522714, 27899662, 17270283, 26578589 and 4 more
- ITPK1 (inositol-tetrakisphosphate 1-kinase): chromatin immunoprecipitation assay, inferred by curator [GTRD, HTRI, PAZAR]; PMID 27924024, 18971253, 22900683, 19559773
- KCNH2 (potassium voltage-gated channel subfamily H member 2): chromatin immunoprecipitation assay, inferred by curator [GTRD, ReMap, TRRUST]; PMID 27924024, 29087512, 29126285, 21536859
- KLK1 (kallikrein 1): chromatin immunoprecipitation assay, inferred by curator [GTRD, TRRUST]; PMID 19232384, 29087512, 27924024
- KMT2E (lysine methyltransferase 2E (inactive)): chromatin immunoprecipitation assay, inferred by curator [GTRD, IntAct_via_DoRothEA, PAZAR, ReMap]; PMID 29126285, 24234451, 26028330, 18971253, 27924024
- LOX (lysyl oxidase): chromatin immunoprecipitation assay, inferred by curator [GTRD, ReMap, TRRUST]; PMID 21892208, 29087512, 29126285, 27924024
- MDM2 (MDM2 proto-oncogene): chromatin immunoprecipitation assay, inferred by curator [GTRD, IntAct_via_DoRothEA, PAZAR, ReMap]; PMID 29126285, 24234451, 26028330, 18971253, 27924024
- MMP1 (matrix metallopeptidase 1): chromatin immunoprecipitation assay, inferred by curator [GTRD, ReMap, TRRUST]; PMID 21244711, 29087512, 29126285, 27924024
- MUC1 (mucin 1, cell surface associated): chromatin immunoprecipitation assay, inferred by curator [GTRD, ReMap, TRRUST]; PMID 17078870, 29087512, 29126285, 27924024
- MYC (MYC proto-oncogene, bHLH transcription factor): chromatin immunoprecipitation assay, inferred by curator [GTRD, HTRI, IntAct_via_DoRothEA, PAZAR, ReMap]; PMID 29126285, 24234451, 21878914, 25303530, 26028330, 18971253 and 2 more
- MYRIP (myosin VIIA and Rab interacting protein): chromatin immunoprecipitation assay, inferred by curator [GTRD, HTRI, PAZAR]; PMID 27924024, 18971253, 22900683, 19559773
- NCOA3 (nuclear receptor coactivator 3): chromatin immunoprecipitation assay, inferred by curator [GTRD, HTRI, IntAct_via_DoRothEA, PAZAR, ReMap]; PMID 29126285, 24234451, 21878914, 26028330, 18971253, 27924024 and 1 more
- NETO1 (neuropilin and tolloid like 1): chromatin immunoprecipitation assay, inferred by curator [GTRD, HTRI, PAZAR]; PMID 27924024, 18971253, 22900683, 19559773
- NFKB1 (nuclear factor kappa B subunit 1): chromatin immunoprecipitation assay, inferred by curator [GTRD, PAZAR, TRRUST]; PMID 19686049, 20660789, 18971253, 27924024, 29087512
- PAEP (progestagen associated endometrial protein): chromatin immunoprecipitation assay, inferred by curator [ReMap, TRRUST]; PMID 29087512, 29126285, 19483726
- PDE7B (phosphodiesterase 7B): chromatin immunoprecipitation assay, inferred by curator [GTRD, HTRI, PAZAR, ReMap]; PMID 29126285, 19559773, 18971253, 27924024, 22900683
- POLR1F (RNA polymerase I subunit F): chromatin immunoprecipitation assay, inferred by curator [GTRD, IntAct_via_DoRothEA, ReMap]; PMID 26028330, 29126285, 27924024, 24234451
- PPARG (peroxisome proliferator activated receptor gamma): chromatin immunoprecipitation assay, electrophoretic mobility shift assay, inferred by curator [GTRD, HTRI, PAZAR, ReMap]; PMID 29126285, 21878914, 18971253, 27924024, 22900683, 15896659
- PPIL2 (peptidylprolyl isomerase like 2): chromatin immunoprecipitation assay, inferred by curator [HTRI, ReMap]; PMID 19735555, 29126285, 22900683
- RBMS1 (RNA binding motif single stranded interacting protein 1): chromatin immunoprecipitation assay, inferred by curator [GTRD, HTRI, PAZAR, ReMap]; PMID 29126285, 21878914, 19559773, 18971253, 27924024, 22900683
- RELA (RELA proto-oncogene, NF-kB subunit): chromatin immunoprecipitation assay, inferred by curator [GTRD, ReMap, TRRUST]; PMID 19686049, 29126285, 20660789, 27924024, 29087512
- RHOH (ras homolog family member H): chromatin immunoprecipitation assay, inferred by curator [GTRD, HTRI, PAZAR, ReMap]; PMID 29126285, 19559773, 18971253, 27924024, 22900683
- SEPTIN7 (septin 7): chromatin immunoprecipitation assay, inferred by curator [GTRD, HTRI, PAZAR, ReMap]; PMID 29126285, 19559773, 18971253, 27924024, 22900683
- SLCO4C1 (solute carrier organic anion transporter family member 4C1): chromatin immunoprecipitation assay, inferred by curator [GTRD, PAZAR, ReMap, TRRUST]; PMID 29126285, 23874392, 18971253, 27924024, 29087512
- SPEF2 (sperm flagellar and cilia associated 2): chromatin immunoprecipitation assay, inferred by curator [GTRD, HTRI, PAZAR, ReMap]; PMID 29126285, 19559773, 18971253, 27924024, 22900683
- SST (somatostatin): chromatin immunoprecipitation assay, inferred by curator [GTRD, HTRI, PAZAR, ReMap]; PMID 29126285, 19559773, 18971253, 27924024, 22900683
- ST8SIA6 (ST8 alpha-N-acetyl-neuraminide alpha-2,8-sialyltransferase 6): chromatin immunoprecipitation assay, inferred by curator [GTRD, HTRI, PAZAR, ReMap]; PMID 29126285, 19559773, 18971253, 27924024, 22900683
- STAT4 (signal transducer and activator of transcription 4): chromatin immunoprecipitation assay, inferred by curator [GTRD, HTRI, TRRUST]; PMID 21878914, 27924024, 29087512, 21632975, 22900683
- SVIL (supervillin): chromatin immunoprecipitation assay, inferred by curator [GTRD, HTRI, PAZAR, ReMap]; PMID 29126285, 19559773, 18971253, 27924024, 22900683
- TCF7L2 (transcription factor 7 like 2): chromatin immunoprecipitation assay, inferred by curator [GTRD, HTRI, PAZAR, ReMap, TRRUST]; PMID 29126285, 21878914, 22951069, 18971253, 27924024, 29087512 and 1 more
- TEK (TEK receptor tyrosine kinase): chromatin immunoprecipitation assay, electrophoretic mobility shift assay, inferred by curator [HTRI, TRRUST]; PMID 29087512, 19674970, 22900683
- TET2 (tet methylcytosine dioxygenase 2): chromatin immunoprecipitation assay, inferred by curator [GTRD, HTRI, PAZAR]; PMID 27924024, 18971253, 22900683, 19559773
- TFF1 (trefoil factor 1): chromatin immunoprecipitation assay, inferred by curator [GTRD, HTRI, IntAct_via_DoRothEA, PAZAR, ReMap]; PMID 29126285, 24234451, 21878914, 25303530, 18971253, 27924024 and 1 more
- TGFB1 (transforming growth factor beta 1): chromatin immunoprecipitation assay, inferred by curator [GTRD, IntAct_via_DoRothEA, ReMap]; PMID 26028330, 29126285, 27924024, 24234451
- TGFBR3 (transforming growth factor beta receptor 3): chromatin immunoprecipitation assay, inferred by curator [GTRD, PAZAR, TRRUST]; PMID 24124001, 29087512, 18971253, 27924024
- TLR5 (toll like receptor 5): chromatin immunoprecipitation assay, inferred by curator [GTRD, HTRI, PAZAR, ReMap]; PMID 29126285, 19559773, 18971253, 27924024, 22900683
- TRA (T cell receptor alpha locus): inferred by curator [TRRUST]; PMID 29087512, 11385613
- UST (uronyl 2-sulfotransferase): chromatin immunoprecipitation assay, inferred by curator [GTRD, HTRI, PAZAR, ReMap]; PMID 29126285, 19559773, 18971253, 27924024, 22900683
- VAPB (VAMP associated protein B and C): chromatin immunoprecipitation assay, inferred by curator [GTRD, IntAct_via_DoRothEA, PAZAR]; PMID 26028330, 18971253, 27924024, 24234451
- ZEB1 (zinc finger E-box binding homeobox 1): chromatin immunoprecipitation assay, inferred by curator [GTRD, PAZAR, ReMap, TRRUST]; PMID 29126285, 20731704, 18971253, 27924024, 29087512
- ZEB2 (zinc finger E-box binding homeobox 2): chromatin immunoprecipitation assay, inferred by curator [GTRD, IntAct_via_DoRothEA]; PMID 26028330, 27924024, 24234451
- ZNF217 (zinc finger protein 217): chromatin immunoprecipitation assay, inferred by curator [GTRD, HTRI, IntAct_via_DoRothEA, PAZAR, ReMap]; PMID 29126285, 24234451, 21878914, 26028330, 18971253, 27924024 and 1 more
- ZNF507 (zinc finger protein 507): chromatin immunoprecipitation assay, inferred by curator [GTRD, HTRI, PAZAR, ReMap]; PMID 29126285, 19559773, 18971253, 27924024, 22900683
- ZXDC (ZXD family zinc finger C): chromatin immunoprecipitation assay, inferred by curator [GTRD, HTRI, PAZAR, ReMap]; PMID 29126285, 19735555, 18971253, 27924024, 22900683
